FOXO4
Homo sapiens, Harmonizome dataset Pathway Commons Protein-Protein Interactions

forkhead box O4. This gene encodes a member of the O class of winged helix/forkhead transcription factor family. Proteins encoded by this class are regulated by factors involved in growth and differentiation indicating they play a role in these processes. A translocation involving this gene on chromosome X and the homolog of the Drosophila trithorax gene, encoding a DNA binding protein, located on chromosome 11 is associated with leukemia. Multiple transcript variants encoding different isoforms have been found for this gene. [provided by RefSeq, Jan 2010] (NCBI Entrez Gene Database, 4303)

Link: http://www.ncbi.nlm.nih.gov/gene/4303
Set type: interacting protein
Association: protein-protein associations from low-throughput or high-throughput protein-protein interaction data
Measurement: association by data aggregation

Genes (29):
MAPK10, UBC, OGT, AKT2, SMAD4, CREBBP, MDM2, NRF1, XPO1, AKT1, SIRT1, CDKN1A, CTNNB1, EP300, FOXG1, ATXN3, MAPK9, CCND1, AKT3, YWHAZ, USP7, IGFBP1, NLK, SMAD3, MAPK8,
RAN, VDR, PIN1, ESR1
